# homotypic cell-cell adhesion

Organism: Saccharomyces cerevisiae S288C
Source: Gene Ontology annotations
Aspect: biological process
Evidence codes: IDA direct assay

The attachment of a cell to a second cell of the identical type via adhesion molecules.

Genes annotated directly (1):
- FLO11 (Flo11p): involved in, IDA PMID:32286952

Identifier: GO:0034109
Parent terms: is a cell-cell adhesion
